Ribonuclease P protein (RPP)
Therapeutic Target Database, discontinued target

Gene: RPP14; RPP21
Synonyms: Ribonuclease P protein
Class: Endoribonucleases
Function: Acts as a catalyst in the same way that a protein-based enzyme would. Its function is to cleave off an extra, or precursor, sequence of RNA on tRNA molecules.

Drugs by highest clinical status
Discontinued in Phase 3: Etarotene (modulator)
